Organism: Homo sapiens
Source: miEAA, GO Annotations indirect mature

microRNAs (67):
hsa-miR-1226-3p, hsa-miR-122b-5p, hsa-miR-1323, hsa-miR-133a-5p, hsa-miR-142-3p, hsa-miR-151a-5p, hsa-miR-151b, hsa-miR-15a-5p, hsa-miR-15b-5p, hsa-miR-16-5p, hsa-miR-192-3p, hsa-miR-192-5p, hsa-miR-195-5p, hsa-miR-19a-5p, hsa-miR-19b-1-5p, hsa-miR-19b-2-5p, hsa-miR-203a-3p, hsa-miR-204-5p, hsa-miR-2052, hsa-miR-211-5p, hsa-miR-215-5p, hsa-miR-218-1-3p, hsa-miR-218-5p, hsa-miR-224-3p, hsa-miR-3117-5p,
hsa-miR-3150b-3p, hsa-miR-33a-3p, hsa-miR-3613-3p, hsa-miR-3679-3p, hsa-miR-371b-5p, hsa-miR-373-5p, hsa-miR-3929, hsa-miR-3975, hsa-miR-424-5p, hsa-miR-4280, hsa-miR-4307, hsa-miR-432-3p, hsa-miR-4474-3p, hsa-miR-4478, hsa-miR-4490, hsa-miR-4530, hsa-miR-4684-5p, hsa-miR-4691-3p, hsa-miR-4768-5p, hsa-miR-4784, hsa-miR-485-5p, hsa-miR-497-5p, hsa-miR-510-3p, hsa-miR-5190, hsa-miR-520f-5p,
hsa-miR-522-3p, hsa-miR-545-3p, hsa-miR-548o-3p, hsa-miR-5584-5p, hsa-miR-616-5p, hsa-miR-634, hsa-miR-659-3p, hsa-miR-6792-5p, hsa-miR-6832-3p, hsa-miR-6833-3p, hsa-miR-6838-5p, hsa-miR-6873-5p, hsa-miR-7108-5p, hsa-miR-8066, hsa-miR-8080, hsa-miR-888-5p, hsa-miR-891b

microRNA set: zinc efflux transmembrane transporter activity (GO:0022883)
